# Endothelial cell, Lymphatic vessel

Organism: Homo sapiens
Source: CellMarker 2.0
Tissue: Lymphatic vessel
Condition: normal

Marker genes (6):
- CCL21 (C-C motif chemokine ligand 21): experiment (PMID 31156626)
- FLT4 (fms related receptor tyrosine kinase 4): reported as VEGFR3; experiment (PMID 31156626, 33200983)
- LYVE1 (lymphatic vessel endothelial hyaluronan receptor 1): reported as LYVE-1; experiment (PMID 31156626, 33200983)
- PDPN (podoplanin): experiment (PMID 31156626)
- PROX1 (prospero homeobox 1): experiment (PMID 31156626)
- VEGFC (vascular endothelial growth factor C): experiment (PMID 33200983)

Cell Ontology: CL:0000115
Papers: Chronic Liver Disease in Humans Causes Expansion and Differentiation of Liver Lymphatic Endothelial Cells. Frontiers in immunology 2019 (PMID 31156626) | Lymphangiogenic therapy prevents cardiac dysfunction by ameliorating inflammation and hypertension. eLife 2020 (PMID 33200983)
